PMC6547541-13059 2019 1713 MOESM2 ESM.xlsx-Clo UP-Unnamed 13
Homo sapiens, Enrichr library Rummagene signatures

Study: PMC6547541
Set type: gene sets mined from supplementary tables of open-access papers
Resource: https://rummagene.com/

Labelled up (150):
ATP8A1 CACNA1A CACNA1B CACNB2 CALY CAND2 CARMIL1 CARMIL2 CCL20 CELF4 CELSR3 CENPW CFAP65 CFHR3 CFHR4 CHGB CLIP3 CREB3 DDOST DEFB1 DKC1 DLG4 DLL4 DNAJA4 DSCAM
DYNC1I1 EDN2 EEF1A2 EIF2B2 EPOR FAM117A FAM184A FBLL1 FBLN7 FGD2 FRMD3 FRMD5 GALNT5 GAS1 GAS2L3 GPN1 GPR19 GRM4 GRWD1 H3-3A H3-5 HAGHL HIVEP3 HLA-DQB1 HLA-DQB2
HSF4 IFI27 IFI27L1 IFI27L2 KCNJ11 KCNN3 KIF1A KIF5A KLHDC7B KLHL24 LARP1 LHFPL5 LYG2 MAGEL2 MAN1C1 MAP6 MAPK8IP2 MCM5 MEIS3 MEIS3P1 MEIS3P2 MIS18A MLXIPL MTSS2 NIPAL1
NOVA1 NPAS3 NPDC1 NR6A1 NRG3 OSBPL1A OSGIN1 OTOGL OXNAD1 PADI3 PALB2 PCDHB7 PDCL3 PDXK PDZRN3 PF4 PF4V1 PHF1 PKD1 PNMA8A PNPLA7 PODXL2 PPFIA3 PPP1R3E PRKD1
PSD RAB26 RAB38 RAP1GAP2 RASSF9 RGS11 RGS9 RHBDL2 RIC3 RIMBP2 RTL5 RUFY3 SAA1 SAA2 SCHIP1 SDHB SGSM1 SH2D3C SLC12A5 SLC25A5 SLC7A4 SLC8A2 SNCG SOBP SOX4
SSBP4 STMN3 SV2A SYT16 TMEM175 TMEM63C TMOD1 TMPRSS4 TNF TNK2 TSPAN2 TTC32 TTPA TXK UMPS USP2 VEGFB VTA1 XYLT2 ZCCHC12 ZCCHC18 ZFYVE21 ZKSCAN3 ZKSCAN4 ZNF394
